Phenotype: phagosome maturation defective
Species: Caenorhabditis elegans
Database: WormBase phenotype annotations
Description: Early phagosomes fail to undergo the maturation process following the ingestion of particulate material by phagocytosis; During maturation, phagosomes acquire markers of late endosomes and lysosomes.
Identifier: WBPhenotype:0001846
Parent terms: is a engulfment variant

Genes whose perturbation gives this phenotype (32):
- apb-1 (AP complex subunit beta): (RNAi) WBPaper00042428
- atg-13 (Autophagy-related protein 13 homolog): (allele) WBPaper00044390
- atg-18 (Autophagy-related protein 18): (allele) WBPaper00044390; (RNAi) WBPaper00044390
- atg-3 (Ubiquitin-like-conjugating enzyme ATG3): (allele) WBPaper00044390
- atg-7 (Ubiquitin-like modifier-activating enzyme ATG7): (allele) WBPaper00044390; (RNAi) WBPaper00050047; (RNAi) WBPaper00054484
- bec-1 (Beclin homolog): (allele) WBPaper00044390
- C02C6.16: (allele) WBPaper00031805
- ccz-1 (Vacuolar fusion protein CCZ1 homolog): (RNAi) WBPaper00036059
- ced-1 (Cell death abnormality protein 1): (RNAi) WBPaper00036059
- ced-5 (Dedicator of cytokinesis protein 1): (allele) WBPaper00031805
- chc-1 (putative clathrin heavy chain 1): (RNAi) WBPaper00042428
- dyn-1 (Dynamin): (allele) WBPaper00031805; (RNAi) WBPaper00036342
- epg-5 (Ectopic P granules protein 5): (allele) WBPaper00044390
- epg-6 (Ectopic P granules protein 6): (allele) WBPaper00044390
- epn-1 (ENTH domain-containing protein): (RNAi) WBPaper00043929
- lgg-1 (Protein lgg-1): (allele) WBPaper00044390
- mtm-1 (Phosphatidylinositol-3,5-bisphosphate 3-phosphatase mtm-1): (allele) WBPaper00048406; (RNAi) WBPaper00040691; (RNAi) WBPaper00048406
- ocrl-1 (Rho-GAP domain-containing protein): (RNAi) WBPaper00048406
- piki-1 (Phosphatidylinositol 3-kinase piki-1): (allele) WBPaper00044390
- rab-5 (small monomeric GTPase): (RNAi) WBPaper00036059; (RNAi) WBPaper00036342; (RNAi) WBPaper00041749; 1 more
- rab-7 (Ras-related protein Rab-7a): (allele) WBPaper00031805; (RNAi) WBPaper00031805; (RNAi) WBPaper00036059; 3 more
- rme-8 (J domain-containing protein): (allele) WBPaper00031805
- sand-1 (Vacuolar fusion protein MON1 homolog): (allele) WBPaper00036059; (RNAi) WBPaper00036059; (RNAi) WBPaper00036342
- T19E7.24 (ncRNA): (allele) WBPaper00044390
- vps-11 (Vacuolar protein sorting-associated protein 11 homolog): (RNAi) WBPaper00036342
- vps-16 (Vacuolar protein sorting-associated protein 16 homolog): (RNAi) WBPaper00036342
- vps-18 (Vacuolar protein sorting-associated protein 18 homolog): (RNAi) WBPaper00036342
- vps-34 (Phosphatidylinositol 3-kinase catalytic subunit type 3): (allele) WBPaper00044390; (allele) WBPaper00050047; (RNAi) WBPaper00036059; 3 more
- vps-39 (CNH domain-containing protein;Vacuolar protein sorting-associated protein 39 homolog): (RNAi) WBPaper00036059
- W03C9.5 (PTK2): (allele) WBPaper00031805; (RNAi) WBPaper00031805; (RNAi) WBPaper00036059; 2 more
- Y110A7A.25: (allele) WBPaper00048406
- Y41G9A.5 (Prion-like-(Q/N-rich)-domain-bearing protein): (allele) WBPaper00036059
